Organism: Rattus norvegicus
Source: Gene Ontology annotations
Aspect: molecular function
Evidence codes: ISO sequence orthology

Genes annotated directly (1):
- Ppard (peroxisome proliferator-activated receptor delta): enables, ISO

GO term: linoleic acid binding
Binding to linoleic acid, the 18-carbon unsaturated fatty acid (9Z,12Z)-octadeca-9,12-dienoic acid.
Identifier: GO:0070539
Parent terms: is a long-chain fatty acid binding
